Organism: Bos taurus
Source: Gene Ontology annotations
Aspect: biological process
Evidence codes: IBA biological aspect of ancestor; IEA electronic annotation

Genes annotated directly (1):
- ADPRS (ADP-ribosylserine hydrolase): involved in, IBA; IEA

Further genes annotated to more specific terms (13):
- APOA4 (apolipoprotein A4)
- CCS (copper chaperone for superoxide dismutase)
- CYGB (cytoglobin)
- F1MNQ4
- MB (myoglobin)
- MT3 (metallothionein 3)
- NQO1 (NAD(P)H quinone dehydrogenase 1)
- PARK7 (Parkinsonism associated deglycase)
- PRDX1 (peroxiredoxin 1)
- PRDX2 (peroxiredoxin 2)
- SOD1 (superoxide dismutase 1)
- SOD2 (superoxide dismutase 2)
- SOD3 (superoxide dismutase 3)

GO term: cellular response to superoxide
Any process that results in a change in state or activity of a cell (in terms of movement, secretion, enzyme production, gene expression, etc.) as a result of a superoxide stimulus. Superoxide is the anion, oxygen-, formed by addition of one electron to dioxygen (O2) or any compound containing the superoxide anion.
Identifier: GO:0071451
Parent terms: is a response to superoxide; is a cellular response to oxygen radical
Child terms with annotated genes: removal of superoxide radicals (13)
